Organism: Homo sapiens
Source: DisGeNET, all sources
Class: Mental or Behavioral Dysfunction

Score 0.1 to 0.3 (2):
DRD4, SLC6A3

Score below 0.1, mostly text-mined (64):
ADRA2A SNAP25 COMT HTR1B DRD2 SLC6A2 CHPT1 DHDDS STS DRD1 DRD5 HTR2A IL13 PHEX TH OSR1 SLC9A9 ARSD BDNF CHRNA4 DDOST ELK3 ENO2 EPHB1 FMR1
GRIN2B GSTP1 GSTT1 IARS1 IL6 LEP MAOA NTRK3 NR4A2 MAP2K5 ATXN7 SLC6A1 SMS SYT1 THRSP TNF TWIST1 CCRL2 LGI1 BCL2L10 BAIAP2 NUDT3 MCF2L UBR4 SLC17A5
EIF2AK1 GPRC5B CCHCR1 INTS8 LXN COA7 CHRFAM7A CGAS GPR139 GNPDA2 RSS CADM2 COL6A4P1 ADHD4

Disease: Inattention
UMLS: C0424101
